Organism: Xenopus tropicalis
Source: Gene Ontology annotations
Aspect: cellular component
Evidence codes: IEA electronic annotation

Genes annotated directly (3):
- psme1: part of, IEA
- psme2: part of, IEA
- psme3: part of, IEA

GO term: proteasome activator complex
A multisubunit complex that activates the hydrolysis of small nonubiquitinated peptides by binding to the proteasome core complex.
Identifier: GO:0008537
Parent terms: is a protein-containing complex; part of proteasome accessory complex
